Gloydius tsushimaensis: curated Gene Ontology annotations
Source: UniProt-GOA
Evidence codes: EXP inferred from experiment

extracellular region (cellular component, GO:0005576)
- X5ICI2 (Vascular endothelial growth factor isoform GtVF): located in, EXP PMID:24857790
